# gluconate transmembrane transporter activity

Organism: Pseudomonas aeruginosa PAO1
Source: Gene Ontology annotations
Aspect: molecular function
Evidence codes: IBA biological aspect of ancestor; IEA electronic annotation

Enables the transfer of gluconate from one side of a membrane to the other. Gluconate is the aldonic acid derived from glucose.

Genes annotated directly (3):
- PA1051 (transporter): enables, IEA
- PA2004 (hypothetical protein): enables, IEA
- PA2322 (gluconate permease): enables, IEA; IBA

Identifier: GO:0015128
Parent terms: is a carbohydrate transmembrane transporter activity; is a aldonate transmembrane transporter activity
